(S)-SNAP 5114
Homo sapiens, Probes & Drugs

Targets (4):
- SLC6A1 (solute carrier family 6 member 1): cellular pActivity 4.31
- SLC6A11 (solute carrier family 6 member 11): biochemical pActivity 5.3; cellular pActivity 5.72
- SLC6A12 (solute carrier family 6 member 12): cellular pActivity 4.14
- SLC6A13 (solute carrier family 6 member 13): inhibitor; biochemical pActivity 4.68; cellular pActivity 4.92
